Organism: Homo sapiens
Source: Harmonizome dataset GWAS Catalog SNP-Phenotype Associations
Set type: phenotype
Association: gene-phenotype associations by manual GWAS curation
Measurement: genetic association by data aggregation from genome-wide association and other genetic association studies

Genes (30):
DHX15 MIPEP NAV3 VIPR2 ZNF536 DENND1A SNTB1 PTPRN2 LOC100129620 LOC646021 FLI1 PML TACC2 SRPK2 MIR100HG SPTBN1 BMP6 CLSTN2 PTPRD RPTOR DNAH9 ERI1 FHIT CNTN5 GATA4
PARP8 LOC100506085 CAPN9 ABCA1 CTNND2

Set: Myopia (pathological)
disease cluster belonging to disease group vision (Genetic Association Database)
Link: https://www.ebi.ac.uk/gwas/search?query=Myopia (pathological)
